GO0042535 positive regulation of tumor necrosis factor biosynthetic process
Mus musculus, miEAA, miRWalk GO mature

microRNAs (5):
mmu-miR-124-3p, mmu-let-7e-5p, mmu-let-7b-5p, mmu-miR-425-5p, mmu-let-7e
